Set: Human Exc L5 FEZF2 NREP-AS1
Species: Homo sapiens
Database: Enrichr library Allen Brain Atlas 10x scRNA 2021
Set type: marker genes of a cell type
Resource: https://portal.brain-map.org/

Up-regulated or higher (292):
FAM114A2, ZNF507, MGC72080, IGFL2, C6orf89, PLEKHA7, RAD52, GREM2, CFAP298, NEK11, ADH5, USP8, SUPT20H, ABHD3, PPIP5K1, CHURC1-FNTB, BRWD3, LONRF1, DTNBP1, CC2D1A, STXBP4, FLNB, PAXX, POLR2J3, RAB15,
LOC101928114, GPR180, LOC101927966, BCL7C, TARS1, LOC101926943, LOC105376103, SNX5, CYP46A1, FRA10AC1, APH1B, LOC101929163, ACER2, BIN1, INO80C, CEP250, SPIRE2, BRI3BP, NEIL1, LOC100128045, GNMT, USP12, JADE1, LOC101928217, CASC15,
CHD1L, PIGL, LOC105376700, UTP20, WDSUB1, DDX51, CRMP1, PARN, CIP2A, PLA2G12A, TPR, PUS7, GANC, USP46, GARRE1, COPB1, MATCAP1, TSPOAP1, TMEM68, SORCS2, FGFR1, TMOD1, ELMO2, ZNF846, SCPEP1,
ERN1, CDK5RAP3, FBXL4, EXTL3, FCHO1, MYH15, RSAD2, SAMD3, STX17, FAM89A, LOC105376431, RFPL2, CXXC4, DENND11, SLC35F5, SNX32, GSS, DSEL, DYRK2, LOC101927026, TAF3, ARHGAP27P1, PLK2, SLC15A4, USP6NL,
RMDN2, LOC105379218, TRRAP, NIPSNAP2, PARP1, NME3, CHCHD6, SEC61A2, LOC105369508, TPTE2P1, MAMDC2, RBM24, LHPP, SCYL3, WBP1L, GNAI3, EHMT2, SDHAP3, G2E3, SNX4, UBE2Q2P1, GRM4, CTNNBIP1, LOC105374950, LOC105377040,
C3orf70, RIMKLB, ZNF800, EIF2AK3, LOC101929064, BCAT2, LOC100288430, DLG5, HIP1, PDIA6, MRPL3, CDK10, PER3, LOC101928948, MTERF4, LOC105379252, SLC12A8, SCN2B, SMPD3, LOC100129361, LOC100130459, TPM1, SLC30A7, ZNF821, CD2AP,
GLYR1, EIF4E3, LINC00937, MYLIP, PRMT2, LOC101928307, CABLES1, AFG2A, LOC102724643, SLC35A5, LOC105379219, YARS1, ARHGEF10L, PDE9A, PDCD5, KRAS, ZSCAN25, LZTS3, RALA, KLHL36, CPO, CYP7B1, USP3, LOC105370731, ALG6,
BTBD3, WARS2, STX18, PWRN1, SENP2, CBX7, REXO2, IARS2, WDR47, PEX2, KAT2A, ANKRD46, NAA15, LOC284581, ANKRD20A8P, PCSK7, TRIM66, BAHCC1, INTS8, FSD1, LRGUK, LOC105375485, LOC645544, SH3RF1, PGBD1,
NRBP2, GPC5, ABCE1, LINC01277, ZFYVE27, GSAP, WASHC2C, KLHL8, SLC35B4, ANGEL1, ANXA8, ADAMTS9, TVP23C-CDRT4, NUP160, NFE2L2, NCBP2, CCDC146, ENKUR, MB21D2, PPWD1, CARD11, TRIB2, L3MBTL3, ING3, EIF1B,
PABPC1, DESI2, LOC100506474, LAMTOR4, TRDMT1, WDR45B, TMEM8B, EIF2AK2, BACE1, CAND2, EIF2AK4, LOC105374013, PELI2, ALG14, GOLGA7B, NMT2, DROSHA, CPNE7, KLHL22, CEP15, HOOK2, SLX4IP, ARSB, ABCC9, PIK3C2B,
PPFIA4, MFAP3, MAN2A2, DFFB, SMIM17, LOC101927708, NIPSNAP3B, FBXO22, NIPSNAP1, DPY19L3, ABLIM3, PRPSAP2, CDC7, SRSF12, ORAI2, LOC105379290, XRN2, TANGO6, ZFR2, PPP2R3A, TRIM16, TMEM200A, LRRC1, CEP164, TPT1,
CEP135, MAP3K21, C1orf115, TMEM192, RRP15, ZMYM3, LOC101928095, TMC3-AS1, S100PBP, TRAPPC3, FBXO16, ZNF767P, LOC285074, GALNT10, SMIM43, ANGPTL1, LINC01252

Down-regulated or lower (20):
- LRRTM4 (leucine rich repeat transmembrane neuronal 4)
- ZMAT4 (zinc finger matrin-type 4)
- MLIP (muscular LMNA interacting protein)
- CACNA1E (calcium voltage-gated channel subunit alpha1 E)
- KCNQ5 (potassium voltage-gated channel subfamily Q member 5)
- CACNB2 (calcium voltage-gated channel auxiliary subunit beta 2)
- CNTN5 (contactin 5)
- MCTP1 (multiple C2 and transmembrane domain containing 1)
- CADPS2 (calcium dependent secretion activator 2)
- ELAVL2 (ELAV like RNA binding protein 2)
- PITPNC1 (phosphatidylinositol transfer protein cytoplasmic 1)
- TENM3 (teneurin transmembrane protein 3)
- PDE1A (phosphodiesterase 1A)
- QKI (QKI, KH domain containing RNA binding)
- FLRT2 (fibronectin leucine rich transmembrane protein 2)
- PART1 (prostate androgen-regulated transcript 1)
- GRIK2 (glutamate ionotropic receptor kainate type subunit 2)
- PRKCE (protein kinase C epsilon)
- GRID2 (glutamate ionotropic receptor delta type subunit 2)
- ZEB2 (zinc finger E-box binding homeobox 2)
